Leptodactylus syphax: curated Gene Ontology annotations
Source: UniProt-GOA
Evidence codes: EXP inferred from experiment

extracellular region (cellular component, GO:0005576)
- P85279 (Syphaxin): located in, EXP PMID:17628627
